Organism: Homo sapiens
Source: HGNC gene groups

Members (3):
- MIR19B1
- MIR19A
- MIR19B2

Gene group: MicroRNA MIR19 family
References: PMID:15136036, PMID:24212931.
Identifier: HGNC group 1704
Parent terms: subgroup of MicroRNAs (MIR)
